# negative regulation of ferroptosis

Organism: Homo sapiens
Source: Harmonizome dataset GO Biological Process Annotations 2025
Set type: biological process
Association: gene-biological process associations from curated gene annotations
Measurement: association by literature curation

Genes (9):
- SQSTM1 (sequestosome 1)
- GPX4 (glutathione peroxidase 4)
- FTH1 (ferritin heavy chain 1)
- HMOX1 (heme oxygenase 1)
- NFE2L2 (NFE2 like bZIP transcription factor 2)
- AIFM2 (AIF family member 2, ferroptosis suppressor)
- SC5D (sterol-C5-desaturase)
- SLC7A11 (solute carrier family 7 member 11)
- NQO1 (NAD(P)H quinone dehydrogenase 1)

Link: http://amigo.geneontology.org/amigo/term/GO:0110076
